Bednar's tumor
Homo sapiens, Enrichr library Rare Diseases AutoRIF ARCHS4 Predictions

Set type: genes associated with a disease
Resource: https://amp.pharm.mssm.edu/geneshot/

Genes (200):
ABCC1, ABL1, ACIN1, ACTN1, ACTN4, ADGRA2, AKT1, AKT1S1, ANAPC2, ANKRD52, ANXA11, ANXA6, AP3D1, APH1A, ARHGAP31, ARHGEF11, ARHGEF2, ATXN2L, ATXN7L3, BAG6, BLTP2, CALR, CAPNS1, CAPZB, CARM1,
CAVIN1, CCAR2, CCDC71, CD81, CDC42BPB, CENPB, CHMP4B, CHPF2, CIC, CLCN7, CLIC4, CLPTM1, CMTR1, CNOT12, COL16A1, COL5A1, COL6A1, COL6A2, CRTAP, CTDSP2, DAPK3, DNM2, EFEMP2, EHD2, EIF4G1,
ELF4, EMILIN1, ENG, ERF, FKBP10, FLII, FLNA, FOSL2, FSTL1, FURIN, GAK, GALNT2, GANAB, GATAD2A, GCN1, GNAI2, GNB2, GPR107, GRINA, GRN, HDLBP, HIRA, HNRNPUL1, IGF2R, INF2,
INPPL1, INTS1, ISY1-RAB43, ITGB1, ITGB5, KDM5C, KIRREL1, KLF16, LAMB1, LAMB2, LAMC1, LAMP1, LASP1, LMNA, LRP1, LRP10, LRRC59, MAN2B1, MAPKAP1, MAPKAPK2, MGAT1, MINK1, MMP14, MOGS, MRC2,
MXRA8, MYH9, MYO1C, MYO9B, MYOF, NACC1, NAGLU, NCOR2, NDST1, NFE2L1, NIBAN2, NID1, NOMO1, NOP9, NOTCH2, NUCB1, OGFR, P4HB, PACSIN2, PALM2AKAP2, PBX2, PHRF1, PICALM, PIEZO1, PLEKHM2,
PLOD1, PLXNB2, PLXND1, PNPLA6, POFUT2, PPARD, PPP1R12C, PPP6R1, PRKCSH, PRRC2A, PTBP1, PTPN23, PXDC1, RAB35, RAB5C, RAD23B, RAPGEF1, RCN3, REXO1, RRBP1, SART1, SBF1, SBNO2, SCAF1, SDF4,
SEC61A1, SELENON, SEPTIN9, SERPINH1, SH3BP5L, SH3PXD2A, SHC1, SKI, SLC12A4, SLC39A7, SLC4A2, SMG5, SND1, SNX33, SNX9, STRN4, SUPT6H, SURF4, SYDE1, SZRD1, TAOK2, TBC1D2B, TBC1D9B, TFE3, TGOLN2,
TIMP2, TLN1, TMBIM1, TMEM127, TMEM214, TMEM259, TMEM63B, TNIP1, TPD52L2, TPM4, TRAF7, TRAM2, TRAPPC10, TSPAN4, TTYH3, U2AF2, UBE2Z, UPF1, WDR1, WDR81, XAB2, YKT6, ZC3H7B, ZDHHC5, ZYX
